GO term: protein localization to plasma membrane
Species: Rattus norvegicus
Database: Gene Ontology annotations
Description: A process in which a protein is transported to, or maintained in, a specific location in the plasma membrane.
Identifier: GO:0072659
Parent terms: is a protein localization to membrane; is a protein localization to cell periphery
Child terms with annotated genes: protein localization to T-tubule (1); Golgi to plasma membrane protein transport (33); maintenance of protein location in plasma membrane (3); endosome to plasma membrane protein transport (21); protein transport from ciliary membrane to plasma membrane (3)
Aspect: biological process
Evidence codes: IBA biological aspect of ancestor; IDA direct assay; IEA electronic annotation; IGI genetic interaction; IMP mutant phenotype; ISO sequence orthology; ISS sequence or structural similarity

Genes annotated directly (34):
- Zdhhc23 (zDHHC palmitoyltransferase 23): acts upstream of or within, ISO | involved in, IBA; ISO
- Tmem150a (transmembrane protein 150A): involved in, ISS; IBA; ISO
- Fcer1g (Fc epsilon receptor Ig): acts upstream of or within, ISO | involved in, IMP PMID:1825220
- Ank3 (ankyrin 3): involved in, IGI with UniProtKB:Q12955 PMID:14757759; IMP (has input Scn5a; occurs in cardiac muscle cell) PMID:18180363; ISS; IBA; 2 more
- Cacnb2 (calcium voltage-gated channel auxiliary subunit beta 2): involved in, IDA PMID:25533460
- Tmem88 (transmembrane protein 88): involved in, ISS (has input Dvl1); IEA; ISO
- Rab8a (RAB8A, member RAS oncogene family): involved in, IDA PMID:21041651
- Bsg (basigin): acts upstream of or within, ISO | involved in, IMP PMID:10921872; IEA; ISO
- Gpr158 (G protein-coupled receptor 158): acts upstream of or within, ISO | involved in, ISS; ISO
- Ramp2 (receptor activity modifying protein 2): involved in, ISS; IBA; ISO
- Kcnb2 (potassium voltage-gated channel subfamily B member 2): involved in, IDA PMID:9305895; IEA
- Ehd2 (EH-domain containing 2): involved in, ISS; IBA; IEA; ISO
- Dchs1 (dachsous cadherin-related 1): acts upstream of or within, ISO | involved in, ISO
- Nfasc (neurofascin): involved in, IDA PMID:16525039
- Zfyve27 (zinc finger FYVE-type containing 27): involved in, IDA PMID:17082457; IEA; IBA
- Kcnb1 (potassium voltage-gated channel subfamily B member 1): involved in, IDA PMID:9305895; IEA
- Pgap2 (post-GPI attachment to proteins 2): involved in, IGI with UniProtKB:Q2ABP2 PMID:16407401
- Ager (advanced glycosylation end product-specific receptor): involved in, IDA PMID:29753380
- Arl6ip5 (ARF like GTPase 6 interacting protein 5): acts upstream of or within negative effect, ISO
- Rab13 (RAB13, member RAS oncogene family): involved in, IDA PMID:21041651; ISS; ISO
- Zdhhc2 (zDHHC palmitoyltransferase 2): involved in, IMP PMID:21343290; IEA; ISO
- Kcnip4 (potassium voltage-gated channel interacting protein 4): involved in, IDA PMID:24811166
- Bloc1s6 (biogenesis of lysosomal organelles complex 1 subunit 6): involved in, IEA
- Flot1 (flotillin 1): acts upstream of or within, ISO | involved in, IBA; IEA; ISO
- Zdhhc22 (zDHHC palmitoyltransferase 22): acts upstream of or within, ISO | involved in, IEA; ISO
- Ank2 (ankyrin 2): acts upstream of or within, ISO | involved in, IEA; ISO
- Pacsin1 (protein kinase C and casein kinase substrate in neurons 1): involved in, IDA (has input UniProtKB:D3ZUI5) PMID:21725280
- P2ry1 (purinergic receptor P2Y1): involved in, IDA PMID:20847060
- Pals1 (protein associated with LIN7 1, MAGUK p55 family member): involved in, IMP PMID:20237282; IBA
- Trarg1 (trafficking regulator of GLUT4 (SLC2A4) 1): acts upstream of or within, ISO | involved in, ISS; ISO
- Cacnb3 (calcium voltage-gated channel auxiliary subunit beta 3): involved in, IDA PMID:25527503
- Anxa2 (annexin A2): involved in, IMP PMID:19193640
- Prkg2 (protein kinase cGMP-dependent 2): involved in, IMP PMID:15872007
- Cask (calcium/calmodulin dependent serine protein kinase): involved in, IMP PMID:14960569

Genes annotated directly: involved in, IEA; ISO (29):
Ttc7b, Nkd2, Duoxa2, Ttc7a, Rdx, Exoc5, Efr3b, Hsp90b1, Atp1b1, Scn3b, Smurf1, Stxbp1, Lrp6, Prkaa1, Abca12, Zdhhc5, Duoxa1, Actn2, Arf6, Cdh1, Crb3, Kat2a, Wnk3, Tspan5, Tspan14,
Flna, Inpp5k, Tnf, Epha2

Genes annotated directly: acts upstream of or within, ISO (24):
- Akt2 (AKT serine/threonine kinase 2)
- Atp2c2 (ATPase secretory pathway Ca2+ transporting 2)
- C2cd5 (C2 calcium-dependent domain containing 5)
- Cav3 (caveolin 3)
- Cln3 (CLN3 lysosomal/endosomal transmembrane protein, battenin)
- Errfi1 (ERBB receptor feedback inhibitor 1)
- Frmd8 (FERM domain containing 8)
- Gpr179 (G protein-coupled receptor 179)
- Ift20 (intraflagellar transport 20)
- Lama5 (laminin subunit alpha 5)
- Large1 (LARGE xylosyl- and glucuronyltransferase 1)
- Rac1 (Rac family small GTPase 1)
- Rhbdf2 (rhomboid 5 homolog 2)
- Sco1 (synthesis of cytochrome C oxidase 1)
- Sesn2 (sestrin 2)
- Skap1 (src kinase associated phosphoprotein 1)
- Slc4a1 (solute carrier family 4 member 1 (Diego blood group))
- Sptbn4 (spectrin, beta, non-erythrocytic 4)
- Sytl2 (synaptotagmin-like 2)
- Tpbg (trophoblast glycoprotein)
- Ttc8 (tetratricopeptide repeat domain 8)
- Wdr24 (WD repeat domain 24)
- Wdr59 (WD repeat domain 59)
- Ypel4 (yippee-like 4)

Genes annotated directly: involved in, ISO (34):
- Ap3b1 (adaptor related protein complex 3 subunit beta 1)
- Atp1b3 (ATPase Na+/K+ transporting subunit beta 3)
- Bag4 (BAG cochaperone 4)
- Dennd4c (DENN domain containing 4C)
- Dlg1 (discs large MAGUK scaffold protein 1)
- Efr3a (EFR3 homolog A)
- Epb41l3 (erythrocyte membrane protein band 4.1-like 3)
- Ezr (ezrin)
- F11r (F11 receptor)
- Gak (cyclin G associated kinase)
- Hycc1 (hyccin PI4KA lipid kinase complex subunit 1)
- Ikbkb (inhibitor of nuclear factor kappa B kinase subunit beta)
- Itgb1bp1 (integrin subunit beta 1 binding protein 1)
- Jup (junction plakoglobin)
- Map7 (microtubule-associated protein 7)
- Mesd (mesoderm development LRP chaperone)
- Myo1f (myosin IF)
- Palm (paralemmin)
- Pip5k1a (phosphatidylinositol-4-phosphate 5-kinase, type 1, alpha)
- Pkp3 (plakophilin 3)
- Plekhf1 (pleckstrin homology and FYVE domain containing 1)
- Ppil2 (peptidylprolyl isomerase like 2)
- Ptch1 (patched 1)
- Rab34 (RAB34, member RAS oncogene family)
- Rock1 (Rho-associated coiled-coil containing protein kinase 1)
- Rock2 (Rho-associated coiled-coil containing protein kinase 2)
- S100a10 (S100 calcium binding protein A10)
- Scp2 (sterol carrier protein 2)
- Slmap (sarcolemma associated protein)
- Tesc (tescalcin)
- Tnfrsf1a (TNF receptor superfamily member 1A)
- Tspan15 (tetraspanin 15)
- Zdhhc4 (zDHHC palmitoyltransferase 4)
- Zdhhc8 (zDHHC palmitoyltransferase 8)

Genes annotated directly: involved in, ISS; ISO (9):
Myo5a, Cd81, Emp2, Rab10, Pigw, Dpp10, Tmed2, Dpp6, Kcnip3

Genes annotated directly: involved in, IBA; ISO (10):
- Flot2 (flotillin 2)
- Mrap (melanocortin 2 receptor accessory protein)
- Nherf1 (NHERF family PDZ scaffold protein 1)
- Pacs1 (phosphofurin acidic cluster sorting protein 1)
- Pdzk1 (PDZ domain containing 1)
- Pkp2 (plakophilin 2)
- Ramp1 (receptor activity modifying protein 1)
- Ramp3 (receptor activity modifying protein 3)
- Zdhhc3 (zDHHC palmitoyltransferase 3)
- Zdhhc7 (zDHHC palmitoyltransferase 7)

Genes annotated directly: involved in, IBA (8):
Prkci, Nherf2, Zdhhc25, Fyb2, Prph2, Ehd1, Tescl, Ehd4

Genes annotated directly: involved in, IBA; IEA; ISO (5):
Tspan33, Sptbn1, Pacs2, Ank1, Mrap2

Genes annotated directly: involved in, ISS; IEA; ISO (5):
- Fgf13 (fibroblast growth factor 13)
- Rap1a (RAP1A, member of RAS oncogene family)
- Fcho2 (FCH and mu domain containing endocytic adaptor 2)
- Gas6 (growth arrest specific 6)
- Rab11a (RAB11a, member RAS oncogene family)

Genes annotated directly: acts upstream of or within, ISO | involved in, IBA (4):
Ehd3 Fyb1 Prkcz Wdr72

Further genes annotated to more specific terms (51):
Optn, Vamp4, Vamp2, Gga3, Snap23, Erbin, Atp6ap1, Gga1, Rab26, Myo5b, Nsf, Golph3, Vamp3, Rilpl2, Bbs1, Sorl1, Krt18, Nme4, Lrrc1, Nsg1, Snx27, Arfrp1, Rab11fip3, Stx11, Scarb2,
Arl6, Vps35, Phaf1, Bbs2, Rab7a, Grip1, Rilpl1, Sys1, Gga2, Amn, Scrib, Golga7, Washc1, Prepl, Golga4, Adcy6, Golph3l, Vamp7, Vamp5, Grip2, Blzf1, Ccdc88a, Rab31, Kif13a, Macf1,
Lrrc7
